# TG(18:1(11Z)/20:3n6/18:3(6Z,9Z,12Z))

Organism: Homo sapiens
Source: Harmonizome dataset HMDB Metabolites of Enzymes
Set type: metabolite
Association: protein-metabolite associations by manual literature curation
Measurement: association by literature curation

Genes (34):
APOA1, APOA4, APOA5, APOB, APOC3, APOE, CD36, CEL, CES1, CETP, CPT1A, CPT1B, CPT2, DGAT1, DGAT2, LIPA, LIPC, LIPE, LIPF, LIPG, LPL, MGLL, MOGAT1, MOGAT2, MOGAT3,
MTTP, P4HB, PLB1, PNLIP, PNLIPRP1, PNLIPRP2, PNPLA3, PNPLA4, SLC27A1

Link: http://www.hmdb.ca/metabolites/HMDB49457
